Acute Respiratory Failure
Homo sapiens, Harmonizome dataset DisGeNET Gene-Disease Associations

Link: https://www.disgenet.org/browser/0/1/0/C0264490
Set type: disease
Association: gene-disease associations curated from genetic association studies
Measurement: genetic association by data aggregation from genome-wide association and other genetic association studies

Genes (74):
AGFG1 CDKN2B DMP1 MYC NOTCH1 TP53 CBX7 CYP1A1 SFTPB NPM1 VEGFA GDF15 SFTPD RASSF1 PARP1 PPP6R2 CXCL8 PTH ALB TLR4 BTBD8 CDK4 EGFR PIK3C3 CDKN2A
RARB SLC2A10 IL2RG RUNX1 MBL2 CDK5RAP3 FOXM1 PPBP IL6 TCF7 RUNX1T1 BMI1 COL4A5 AGTR1 MUC1 SFTPA2 HNF1A IGFBP2 ABO TWIST1 GCLC ACTB TBX3 CPAP PTEN
IL1RN POR AGT COMMD3-BMI1 RAB11A TBX2 DMTF1 VWF E2F1 DPYS CHGB PRC1 IFIH1 POTEF IDH1 ATM DPYD MBD2 HUWE1 BCR IL10 MTTP MDM2 ABL1
